Curated Gene Ontology annotations of one organism
Evidence codes: ISS sequence or structural similarity

extracellular region (cellular component, GO:0005576)
- MSP1 (Merozoite surface protein 1): located in, ISS

plasma membrane (cellular component, GO:0005886)
- MSP1: located in, ISS

vacuolar membrane (cellular component, GO:0005774)
- MSP1: located in, ISS

Organism: Plasmodium falciparum RO-33
